Organism: Homo sapiens
Source: MSigDB 2026.2.Hs, Reactome pathways

Members (86):
ADRM1 B3GNT3 BTRC CCND1 CD274 CDK4 COPS5 CSNK2A1 CSNK2A2 CSNK2B CUL1 CUL3 DAD1 DDOST DERL1 DERL2 DERL3 ERLEC1 ERLIN1 ERLIN2 GSK3B JAK1 MAGT1 MIB2 NEK2
OS9 OST4 OSTC PDCD1 PDCD1LG2 PRKAA1 PRKAA2 PRKAB1 PRKAB2 PRKAG1 PRKAG2 PRKAG3 PSMA1 PSMA2 PSMA3 PSMA4 PSMA5 PSMA6 PSMA7 PSMB1 PSMB2 PSMB3 PSMB4 PSMB5 PSMB6
PSMB7 PSMC1 PSMC2 PSMC3 PSMC4 PSMC5 PSMC6 PSMD1 PSMD11 PSMD12 PSMD13 PSMD14 PSMD2 PSMD3 PSMD6 PSMD7 PSMD8 RBX1 RNF185 RNF5 RPN1 RPN2 RPS27A SEL1L SEM1
SKP1 SPOP STT3A STT3B TMEM258 TUSC3 UBA52 UBB UBC VCP YWHAG

Set: REACTOME_REGULATION_OF_PD_L1_CD274_POST_TRANSLATIONAL_MODIFICATION
Regulation of PD-L1(CD274) Post-translational modification
Exact source: R-HSA-9909615
